Organism: Candidozyma auris
Source: Gene Ontology annotations
Aspect: molecular function
Evidence codes: IEA electronic annotation

Genes annotated directly (2):
- B9J08_002422: enables, IEA
- B9J08_002675: enables, IEA

GO term: G-quadruplex DNA binding
Binding to G-quadruplex DNA structures, in which groups of four guanines adopt a flat, cyclic Hoogsteen hydrogen-bonding arrangement known as a guanine tetrad. The stacking of guanine tetrads results in G-quadruplex DNA structures. G-quadruplex DNA can form under physiological conditions from some G-rich sequences, such as those found in telomeres, immunoglobulin switch regions, gene promoters, fragile X repeats, and the dimerization domain in the human immunodeficiency virus (HIV) genome.
Identifier: GO:0051880
Synonyms: G quadruplex DNA binding; G quartet DNA binding; G-DNA binding; G-quartet DNA binding; quadruplex DNA binding; tetraplex DNA binding
Parent terms: is a DNA binding
